Phenotype: detachment of chromatin from nuclear periphery
Species: Caenorhabditis elegans
Database: WormBase phenotype annotations
Description: One or more cells of the animal exhibit chromatin that has become detached from the nuclear periphery, unlike controls.
Identifier: WBPhenotype:0002636
Parent terms: is a intranuclear chromatin localization variant

Genes whose perturbation gives this phenotype (2):
- cec-4 (Chromo domain-containing protein cec-4): (allele) WBPaper00048885; (RNAi) WBPaper00048885
- F32E10.5 (Tudor domain-containing protein): (allele) WBPaper00048885; (RNAi) WBPaper00048885
